uterine hemorrhage
Mus musculus, Mouse Genome Informatics, Mammalian Phenotype annotations of single-gene genotypes

presence of bleeding in the uterus; often in response to failed pregnancy

Identifier: MP:0004898
Synonyms: uterine haemorrhage; uterus bleeding; uterus haemorrhage; uterus hemorrhage
Parent terms: is a internal hemorrhage; is a genital hemorrhage; is a abnormal uterus physiology

Genes whose perturbation gives this phenotype (6):
- F13a1 (coagulation factor XIII, A1 subunit): F13a1<tm1Gdi>/F13a1<tm1Gdi> PMID:12933578; F13a1<tm1Akic>/F13a1<tm1Akic> PMID:18224415
- Itgb3 (integrin beta 3): Itgb3<tm1Hyn>/Itgb3<tm1Hyn> PMID:9916135
- Fshr (follicle stimulating hormone receptor): Fshr<tm1Saco>/Fshr<+> PMID:12193578
- Fga (fibrinogen alpha chain): Fga<tm1Jld>/Fga<tm1Jld> PMID:7649481
- Prdm1 (PR domain containing 1, with ZNF domain): Prdm1<tm2Rob>/Prdm1<tm2Rob> PMID:22987638
- Fgg (fibrinogen gamma chain): Fgg<tm1Fjc>/Fgg<tm1Fjc> PMID:11891199; Fgg<tm1Lord>/Fgg<tm1Lord> PMID:15304068
